# Body mass index (BMI) 21001 raw

Organism: Homo sapiens
Source: Enrichr library UK Biobank GWAS v1
Set type: genes mapped to variants associated with a trait
Resource: https://www.ukbiobank.ac.uk/tag/gwas/

Genes (594):
IPO9 CRH GPC6 CPS1 SYT16 UBAP2 PIK3C3 BAG6 RALYL MMS22L TTLL7 TSNARE1 FAM220A UBE2W MEX3A HS6ST3 FLT3 KCND3 ZFP64 LARS2 CASK TEX10 RALY SHISA6 PLCH2
LPP ZMYM2 SYT14 RPP21 TMEM69 BACE2 TKTL2 TSC2 DUSP6 SNX11 BARHL2 ARHGEF26 GTF3A DCAF7 EFNA5 ESRP1 SPARC PCDH7 KLF16 MAGEE1 PHF21A FIBCD1 ETAA1 SCN2A DDX20
PREX1 ASCC3 WBP2 NRXN3 GATB ASXL3 WNK1 TOM1L1 NTNG1 PRMT6 KRTCAP2 SLC2A2 RPS6KA5 PROS1 HSD17B12 VIT RERGL DUSP13B UNCX CSMD2 SKOR1 AUTS2 TUFM CLVS1 FHIT
AKAP6 TSHZ2 ARIH2 CXXC5 SKAP1 DACH2 DIAPH1 AFF3 AS3MT CPNE4 YTHDF3 ABTB3 STXBP6 SMARCC1 CENPC EDEM3 ALKAL2 UBE3D MED27 NEGR1 ATP5MF-PTCD1 DIDO1 RARB HYDIN ZIC3
CADM2 ZFHX3 RABGAP1L POU6F1 STAG1 PABPC4 POU3F3 RBMS1 ITIH3 ANTXR2 MLLT10 EXOC4 GRIA1 CGGBP1 BNIPL BBX IGHMBP2 RSRC1 OPTC TSKU RPTOR MED23 BCKDHB ETV5 STK24
ABHD17C IGF2BP1 GATA4 ASIC2 TEF LINGO2 CDIN1 AP3B1 SLC16A7 KLF3 CPSF6 GALNT10 METTL15 TENM2 LINGO1 SLIT2 FREM1 ANKRD31 MPPED2 ANKRD28 KCNJ12 HACE1 TAOK2 SLITRK6 SLC39A8
TFAP2D PTPRN PBX2 TRIM66 HLA-DQB1 ADK CELF1 SEC16B PDE1C HTR1A NPIPB6 OLA1 GPRC5B PCDH18 GPR26 ATF7IP NR2F1 GRID1 FANCL VIRMA HIVEP1 NUDT12 SETD2 BLK UGT8
GYPA HLA-G TTC34 SDCCAG8 MSANTD1 GCKR PTOV1 PAFAH1B1 HR SGO1 GFRA2 SLCO3A1 PSMD9 KCNB2 EPHA5 SEL1L CAMK1G AR GNPDA2 LMX1B POM121C YARS1 CAND2 CCNL1 STK35
IGF1R RELN ZNF165 HMGB1 PACRG HEY2 KNTC1 NRSN1 NPCDR1 RIT2 ZFHX4 RGS17 DAXX LYZL4 ZFYVE1 CDH20 FUBP1 FPGT-TNNI3K CCDC171 DNAJC3 BDNF RASA2 KANSL1 ZMIZ2 FOXO3
RBM19 IL13RA1 ANAPC7 EDA2R PRMT2IP SLC35G2 CNNM2 ATP10B VRK2 KIT TLE3 MAGEE2 FIGN PCGF5 C12orf42 BMAL1 CARD11 TRIP12 RBM26 DOCK3 NFIL3 TCF4 SOCS5 C6orf15 GPR61
EFEMP2 ENTPD6 KCNMA1 PTGES3L-AARSD1 SNX19 CRTAC1 CCNE1 E2F3 LUZP1 POU6F2 JAKMIP3 SCUBE3 MAN1A1 ZNF536 PTBP2 DYNLL2 ELAVL4 SLC17A1 CADPS NKAIN2 ICA1L MC3R GRP PKHD1 PRKAR2A
SRSF1 TSLIG2 SLC16A2 ADPGK BANK1 TRPS1 ACO1 MCTP2 CDH13 BRINP3 USP3 TMEM35A RERE MAD1L1 PAX2 PRKG1 ANKS1B TMEM219 SPHKAP ZNF322 DAG1 CMIP MC4R LDLRAD4 PPP1CB
GBE1 AGAP1 PIAS4 ERBB4 SHISAL2B CDK11B IRX1 SIGLECL1 RHCG SCYL1 CHFR PCDH17 NDUFS3 CADM1 POLR2L ABCB7 TNRC6A FAIM2 PCDH9 SRSF9 ARHGEF6 RTN4RL1 MMP16 IQCF3 EPHA3
SGCZ SEMA3F HNF4G GALC CEP120 CADPS2 MSI2 NCOR1 HUWE1 OLFM4 RHOA NXPH4 NIM1K LMO3 ADCY9 CLN3 MSRA BPTF C4orf33 DPYD ALPK1 OTOL1 NR4A3 GADD45G FGF16
DPH6 STK33 RAB27B ADGRL2 PRPH2 TIPARP TRIM31 SLC14A2 IL12RB1 IGLON5 TTLL11 RNF103-CHMP3 TOPAZ1 FTO SHTN1 KMT5A TMEM18 SETD5 SQOR PHF13 CBX8 ZNF184 ANKRD6 SOX2 DDC
NPC1 EPHB1 AXIN1 DOCK4 DNAJB4 COBLL1 DNAJC27 NR1I2 SCAND3 SOX6 BTD TFAP2B CTNNA2 STX1B MDGA2 ETS2 PDE4B NSUN3 RANBP17 NME6 PPP2R3A RSU1 PDS5B EVI5 KCTD15
RASGRF1 SPATA19 TMEM161B NINL WDR11 CHRDL1 CCND1 PURG ACVR2A ADH1B ZNHIT3 TCF7L2 AIF1 GP2 GGNBP2 N4BP2L2 NAALAD2 DGKB ZWILCH ISL1 TRPM3 GABRB3 MAP2K5 DCAF8L2 FOXP2
MED13L WWP1 PATJ EPB41L4B PIP5K1B RTN4 DMD FAM182B TRIM29 CDH9 KCNT2 CCNH CTBP2 SLC8A1 HIP1R PHACTR1 UBASH3B BRSK2 YEATS2 HMBS BCL7A PHC2 CHMP3 ZEB2 CCND2
LRFN2 PPFIA3 GOLGA2 FBXL17 PPARG NBL1 MEF2C LCORL CAST RRAGD RSPO3 CACNA1C CA8 UPK3B TLR4 ZIC1 OR5V1 KLC1 POC5 AARS1 BCL11B BMP2 TMEFF2 BCL2 CELF2
MAP6D1 PLCL1 FSTL5 DAGLB MAGI2 NEDD1 PCCB AK5 SYT3 FOXP1 ASCL4 RCC1L GCNT4 LEO1 PA2G4 ALCAM CCDC85A RPS6KA3 ANAPC4 RABEP1 AGBL4 KCNK3 CIBAR1 BNC2 ZBTB7C
ADGRL3 GTF2IRD2B TRAF3 JADE2 FSHB WSCD2 ZNF664 ADCY3 RGS12 UBE2E3 KCNH2 PEPD GPR137 MCMDC2 ZBTB7A GNAT2 PINX1 ZC3H4 SPTBN2 BTNL2 OFCC1 NECTIN2 PPARD PRRC2A MAP2K3
SIK3 SSBP2 STOML1 EIF5A2 ERI1 HIVEP2 CALCR SEMA6D GUCA2B ILRUN ZBTB20 AGER GPR52 ARPP21 TNRC6B PDZRN4 RC3H1 EEF1A2 SUGP1 VCP RMC1 CBLL2 MAML3 TNKS ZNF462
CHTF8 ZBTB7B UBN1 NRBF2 EIF3C UNC79 SNRPC GIPR NRP1 SLC35E2B KMT2A TCEA2 CACNA2D2 DLG2 DEFB112 CRTC1 NFAT5 PKP4 GTPBP2 OPRM1 METTL4 TAFA2 SLC37A1 NLGN1 NRXN1
KLF7 PRKD1 GPR101 KRTAP4-16 ZCCHC7 TAL1 DCC PHF2 PARD3B CRIM1 REC114 DHODH TMEM182 UGT3A2 HRH4 ADGRB2 NFU1 CDH11 H4C3
